Organism: Homo sapiens
Source: Harmonizome dataset TargetScan Predicted Nonconserved microRNA Targets
Set type: microRNA
Association: target gene-microRNA associations predicted using nonconserved miRNA seed sequences
Measurement: association by computational motif search

Genes (337):
GNAT1, EOLA2, SNRPB2, LAMP3, TSEN2, EXT2, TCIM, OOEP, CCDC83, CDHR1, ZC3H13, IFT74, ATP4B, CD47, CWC15, EFCAB5, SLC11A2, ARMH4, SLC30A8, ERCC6, BCAP29, THRB, DPH5, ANXA11, TMPRSS15,
RAB3B, ADAMTS3, POF1B, PEX12, PLS1, RFK, GPR171, CA8, OSCAR, ZSCAN31, NSMCE3, EOLA1, GRPR, IPO7, ZC3H12C, ANKRD46, CMTM4, FCRL2, XDH, AP1S2, ELAC1, ZNF548, PSAT1, GSG1, ECHDC1,
DNAJB4, FGF2, LOC100130451, ADA2, DEPDC5, HAUS3, PPT1, IL20, DDI1, CRIPTO, AREL1, ABCB5, LHX3, HTR2A, TREM1, CYP2S1, ODF2L, SEC14L4, LINC03042, NRN1, ZKSCAN8, SELENOS, ZNF705A, BTBD9, LRCH1,
BTN1A1, CACNA1E, CIDEB, ST7L, LDLRAD2, NMD3, RNF10, UTP25, SLC45A2, BZW1, MYO5B, RETREG2, NSMF, MPDZ, RAB3IP, PDLIM5, ABCA5, EIF1AX, UBE2Q1, CAAP1, UBE2K, LAMTOR4, TM6SF1, ZNF705D, COMT,
AP5S1, GALC, LYNX1, GCC1, SLC13A1, PHF20L1, POU4F2, ZFP91, LRIF1, CUL3, ABI3, MKX, KRTAP4-6, CCDC18, KCNH4, WDR20, ATP5MC3, CREG1, DRD1, DVL1, CNPY1, SCAMP4, ALKBH3, SERPINB13, C15orf40,
CNTN3, IGSF23, PLPP6, CCDC179, PIGB, TLR1, OTUD5, MFAP5, LCP1, HPSE2, PSMC2, SAV1, GLUD2, SDHAF4, TGIF2LY, CFAP92, UMOD, GSTT2, FRMPD1, PCMT1, MRS2, RGS5, UNC80, NIM1K, SRPX,
TUBB, GSTT2B, AP2B1, SHOC2, SLC38A9, SNIP1, FECH, NOB1, PPP2R1B, RBSN, ZNHIT6, LATS1, TFAP2A, SMIM3, PPIL1, COX15, TPM2, ARHGAP12, PXMP4, SRGAP2, CLCN3, RCL1, NF2, RDH13, STAG3L4,
TPD52L3, C11orf24, SNX18, EZH1, IL10RB, AADAT, NEDD9, GOT2, LY9, TMC8, CA2, ACSS2, THAP6, RIC8B, IARS1, TRIM59, KIAA0408, USP9X, MCFD2, TRIM14, LRRC7, DOCK4, MLYCD, CXCR5, BCAS1,
INTS6, KCNU1, ZNF264, ZIC1, SLC38A4, MTCL3, ALDH1A3, SAYSD1, KCNJ11, DPH6, NAALADL2, SLC13A3, SPDYE3, RABGAP1, CCDC6, RABL3, SLC24A2, GLRX, TIPE3, KCNG4, KCNG3, CRYM, ZNF267, SACM1L, CD48,
SLC25A12, DEPTOR, SLIT1, EXOSC1, LCN10, RGPD8, RGPD4, KRTAP9-4, RGPD6, TBCCD1, FAM89A, SPEG, B3GNT2, PPP1R2, PSMA5, TMEM138, DZIP1, BRWD1, UVSSA, PAGR1, MFN2, PTPN4, WIF1, RGPD5, BMX,
HEXA, RET, TPRG1, PIK3IP1, KRTAP9-8, PDE3B, KRTAP9-2, TNIP2, PIK3R3, PILRB, FBXO22, IL36B, USP6NL, GHSR, WDR33, FHL2, CACNA2D4, TM4SF1, ADRB2, HAUS2, PLSCR4, CHUK, ANO3, KRT20, DPH3,
RNF41, VTI1B, RNF168, CEP55, DZIP3, FNIP1, NCOA4, TRPC1, PRR13, MBP, INPP1, ACSBG2, HSPA1B, HERC6, RAB40AL, SMIM21, ZDHHC23, FASN, ELP1, GPR180, TTC33, BRS3, ITK, KRTAP9-3, SERPINA10,
SNRPC, CPNE1, RACGAP1, MYL1, ZNF326, TBC1D19, POU2AF2, TBCEL, SNRPA1, BNIP5, UBR1, FGFR1, CBR3, TTC39B, TIFAB, ODAD4, TPM3, DRAM1, SNAP25, ATF6, PARP12, IFRD1, IMMP2L, FSTL4, CMTM3,
CD80, YARS2, ORC4, NRBP1, ERVFRD-1, OAS2, CDC14A, ZDHHC16, KIF1B, CD3E, CD274, SSU72

Gene list: hsa-miR-15a
microRNA 15a. microRNAs (miRNAs) are short (20-24 nt) non-coding RNAs that are involved in post-transcriptional regulation of gene expression in multicellular organisms by affecting both the stability and translation of mRNAs. miRNAs are transcribed by RNA polymerase II as part of capped and polyadenylated primary transcripts (pri-miRNAs) that can be either protein-coding or non-coding. The primary transcript is cleaved by the Drosha ribonuclease III enzyme to produce an approximately 70-nt stem-loop precursor miRNA (pre-miRNA), which is further cleaved by the cytoplasmic Dicer ribonuclease to generate the mature miRNA and antisense miRNA star (miRNA*) products. The mature miRNA is incorporated into a RNA-induced silencing complex (RISC), which recognizes target mRNAs through imperfect base pairing with the miRNA and most commonly results in translational inhibition or destabilization of the target mRNA. The RefSeq represents the predicted microRNA stem-loop. [provided by RefSeq, Sep 2009] (NCBI Entrez Gene Database, 406948)
Link: http://www.targetscan.org/cgi-bin/targetscan/vert_70/targetscan.cgi?mirg=hsa-miR-15a
